Organism: Rattus norvegicus
Source: miEAA, miRWalk Pathways mature

microRNAs (3):
rno-miR-322-5p rno-miR-15a-5p rno-miR-16-5p

microRNA set: P00013 Cell cycle
